hyperosmotic response (GO:0006972)
Saccharomyces cerevisiae, YeastEnrichr library GO Biological Process 2018

Set type: genes annotated to a Gene Ontology biological process

Genes (11):
- SSK2 (mitogen-activated protein kinase kinase kinase SSK2)
- SGD1 (Sgd1p)
- MOT3 (Mot3p)
- CIN5 (Cin5p)
- SUB1 (chromatin-binding transcription coactivator SUB1)
- MSB2 (Msb2p)
- HOG1 (mitogen-activated protein kinase HOG1)
- PBS2 (mitogen-activated protein kinase kinase PBS2)
- ENA1 (Na(+)/Li(+)-exporting P-type ATPase ENA1)
- HKR1 (Hkr1p)
- MET22 (3'(2'),5'-bisphosphate nucleotidase)
